Organism: Homo sapiens
Source: Enrichr library Rummagene signatures
Set type: gene sets mined from supplementary tables of open-access papers
Resource: https://rummagene.com/

Labelled up (262):
SAMD9L, ADK, ZNF107, GASK1B, ZNF99, KDM6A, ZNF665, NIPSNAP3A, PRKCI, TNFSF10, KDSR, RRM2B, ALDH3B2, ELP2, DLD, CAPN13, MAGEA9B, PRTG, TCAF1, MYL12B, MINDY2, GAREM1, TP73, MAGEA11, ANO1,
INSIG1, TBX5, TAS2R50, MMAA, MCPH1, TAS2R46, AK9, TAS2R36, ST6GALNAC3, HELZ, STC1, VPS13A, HELLS, WDSUB1, HS2ST1, DNAAF11, KRT4, CCNG2, RREB1, PXDC1, PPARA, UGGT2, MMP1, TRMT10A, CP,
SGMS2, SCIN, EXTL1, GLDN, GPR180, N4BP2, KLHDC7A, KBTBD7, TAS2R19, MIER3, FNDC3B, GUCY1A2, ZNG1A, PSMA5, ZNF347, ALG10B, MPP7, PPP1CB, TFAM, KLHL24, LIG3, BRWD1, MAGEA4, TAS2R43, MAGEA3,
LXN, PBLD, ZC3H13, CPS1, MRPL50, TEAD2, MAGEA9, RHOBTB1, IGFBP7, MCM3AP, RGCC, C1S, CLMN, TIMM17A, RCHY1, KCNE4, AZI2, FRMD4B, DYRK4, PKIB, STOX2, MCM6, KRT82, YAF2, ENTPD2,
CCDC142, LYPD6, SPAG9, MTUS1, ZNF91, METTL3, NCAM1, ICE2, MBTD1, RSBN1, PCNX1, SCARF2, CD24, BLZF1, GPM6A, ACSL4, TAS2R33, KRIT1, TFPI, RASSF6, TAS2R45, PSPH, WAC, PDE5A, SP100,
TAS2R31, MYO9A, ZMYM5, SAXO6, SLCO5A1, ZFP28, ZBTB20, CHST11, AKNAD1, CDH6, RIMS1, MAGEA8, DSP, SCNN1A, PDE4DIP, CADM3, STYK1, NHLRC2, AKR1B10, ENPP5, MBD5, IL17RD, TAS2R20, IDH2, COBL,
IGF2BP2, PMPCB, DIPK1B, ZNG1E, LY6D, SELENOP, FERMT3, RDH13, SLCO4C1, PDE11A, ANKRD13C, ZNG1B, DCLK1, HYCC2, CLEC4G, ZNF208, HPGD, SRSF11, LRRC31, FRZB, TMTC3, ZDHHC21, RUFY3, ATXN1, CYP1A2,
RABGAP1L, SETD7, ATP8A1, EMSY, RASSF10, PRKAA1, CAMK1D, TMEM43, PRLR, ANGPT1, ALG10, SLC2A12, CEMIP, CDK9, DSEL, GM2A, COX11, SEC24D, GNAQ, SYNPO2, HMCN2, MAGEA10, DENND1B, SHOX2, RAB14,
BANK1, TBL1XR1, GLIPR1, MMRN2, NIPSNAP3B, ZNG1C, IPMK, PLSCR1, RAP2C, UBE2V2, SLITRK6, TRIM14, CALD1, EHHADH, STRN, ZNG1F, SUMO1, LMF1, GAB1, PM20D2, VPS13C, MAGEA6, FAR1, PLAA, VASH2,
NPHP3, ZNF160, AP1S3, SCAI, TAS2R30, TP63, ARHGAP24, STRBP, PTPN2, STXBP5, ZNF729, SLC38A4, ZNF623, AKR1B15, RCAN2, FXR1, LYZL2, FBLN1, SCEL, ST8SIA1, YTHDC1, SLC9D1, KIT, LYZL1, NBEA,
EFEMP1, GRAMD1C, SPPL2A, ERC1, FAM13C, SLC68A1, RARRES1, MYL12A, TPD52, PARD3B, PANK2, ZNF746

Set: PMC9418604-mmc8.xlsx-H358-Up-Gene Symbol
Study: PMC9418604
